GO term: negative regulation of connective tissue replacement involved in inflammatory response wound healing
Species: Rattus norvegicus
Database: Gene Ontology annotations
Description: Any process that stops, prevents or reduces the frequency, rate or extent of wound healing connective tissue replacement, which may be replaced with fibrotic material, that occurs as part of an inflammatory response.
Identifier: GO:1904597
Synonyms: down regulation of connective tissue replacement involved in inflammatory response wound healing; down-regulation of connective tissue replacement involved in inflammatory response wound healing; downregulation of connective tissue replacement involved in inflammatory response wound healing
Parent terms: is a negative regulation of connective tissue replacement
Regulates: negatively regulates connective tissue replacement involved in inflammatory response wound healing
Aspect: biological process
Evidence codes: IDA direct assay; IEA electronic annotation; ISO sequence orthology

Genes annotated directly (3):
- Ager (advanced glycosylation end product-specific receptor): acts upstream of or within, ISO
- Abi3bp (ABI family member 3 binding protein): involved in, IEA
- Pparg (peroxisome proliferator-activated receptor gamma): acts upstream of or within, IDA (occurs in right ventricle myocardium; part of cellular response to hypoxia) PMID:29695452
